Compounds and their targets, DGIdb
Organism: Homo sapiens

1-AMINOCYCLOPROPANE CARBOXYLIC ACID: EHMT2 (DTC)
SALUBRINAL: EHMT2 (DTC)
TCMDC-124066: EHMT2 (DTC)
BENZYL NICOTINATE: EHMT2 (DTC)
SYMCLOSENE: EHMT2 (DTC)
MIMOSINE: EHMT2 (DTC)
STREPTOMYCIN: EHMT2 (DTC)
ENROFLOXACIN: EHMT2 (DTC)
OXOTREMORINE METHIODIDE: EHMT2 (DTC)
SJ000296655: EHMT2 (DTC)
GNF-PF-4237: EHMT2 (DTC)
THIOSALICYLIC ACID: EHMT2 (DTC)
PUTRESCINE DIHYDROCHLORIDE: EHMT2 (DTC)
BENANSERIN HYDROCHLORIDE: EHMT2 (DTC)
5-CARBOXAMIDOTRYPTAMINE MALEATE: EHMT2 (DTC)
CGP-71683A: EHMT2 (DTC)
GNF-PF-633: EHMT2 (DTC)
GAMMA-AMINOBUTYRIC ACID: EHMT2 (DTC)
TCMDC-124857: EHMT2 (DTC)
SULFAPYRIDINE: EHMT2 (DTC)
SULINDAC SULFOXIDE: EHMT2 (DTC)
TROLOX: EHMT2 (DTC)
IMIDAZOLE ACETIC ACID: EHMT2 (DTC)
DSM-106: EHMT2 (DTC)
RUFLOXACIN: EHMT2 (DTC)
GNF-PF-134: EHMT2 (DTC)
4-IMIDAZOLEACRYLIC ACID: EHMT2 (DTC)
(S)-WILLARDIINE: EHMT2 (DTC)
D,L-ARMEPAVINE: EHMT2 (DTC)
SCARLET RED: EHMT2 (DTC)
HERACLENOL: EHMT2 (DTC)
AP-7: EHMT2 (DTC)
TDR78026: EHMT2 (DTC)
SJ000031505: EHMT2 (DTC)
CACA: EHMT2 (DTC)
AZEPEXOLE: EHMT2 (DTC)
BOPINDOLOL: EHMT2 (DTC); ADRB3 (TTD)
4-HYDROXYBENZALDEHYDE PHENYLHYDRAZONE: EHMT2 (DTC); ALDH1A1 (DTC); KDM4A (DTC)
GNF-PF-3314: EHMT2 (DTC); APOBEC3A (DTC); APOBEC3G (DTC)
GNF-PF-4746: EHMT2 (DTC); APOBEC3F (DTC); KDM4A (DTC)
